transforming growth factor beta receptor complex assembly (GO:0007181)
Mus musculus, miEAA, GO Annotations indirect mature

microRNAs (15):
mmu-miR-1197-3p, mmu-miR-181a-5p, mmu-miR-3095-3p, mmu-miR-378a-3p, mmu-let-7b-5p, mmu-miR-139-5p, mmu-miR-501-5p, mmu-miR-340-5p, mmu-miR-9-5p, mmu-miR-3968, mmu-miR-667-3p, mmu-miR-21a-5p, mmu-miR-3069-3p, mmu-miR-370-3p, mmu-miR-1199-5p
